Organism: Mus musculus (genes given as human orthologs)
Source: Harmonizome dataset Allen Brain Atlas Adult Mouse Brain Tissue Gene Expression Profiles
Set type: tissue
Association: gene-tissue associations by differential expression of gene across tissues
Measurement: gene expression by in situ hybridization

High expression (906):
TLE3, IDH3A, ERGIC1, SUPT5H, MAP2K4, MDP1, COPZ2, GJB2, RARG, CTBP1, FDX1, FBXL5, BMAL1, PDE4A, TCEAL6, MAFF, METRNL, MYL6, FIMP1, PSMD2, GALNT18, PPP4R3B, RSPO2, SLAMF6, IGFBPL1,
RBFOX2, RMDN1, DRP2, TMEM38A, EXOC3L1, SENP2, ATP5IF1, MED30, MVP, LHX2, NUDT2, CPE, CD2BP2, GTF3C1, TMEM255B, HSD17B10, ITGB3BP, TIMM17B, TOB1, ANKK1, THOC3, DIABLO, SRGAP3, AMBN, FCER2,
PRSS22, DIS3L2, P4HB, LRRD1, ZAR1, EPHA3, AP3M1, SLC35A1, MDH1, ARHGEF16, SELENOT, LIMA1, SLC25A36, FBH1, BNIP3L, MRPL36, HMCES, VCPIP1, ANAPC16, TRIM3, DMAC2, CENPT, FOXD3, ZNF239, PIM2,
CCDC146, CEACAM1, SH3BP2, DPPA2, DNAJC28, SBF1, NAA15, MUCL3, SIRT3, EPHA6, TBC1D10B, RNF207, SEC16A, NEDD8, TMEFF1, PAICS, PJA2, APLN, CCNB3, RSL24D1, GATA3, GPR132, DNAJB12, PCNX4, PREP,
DPM2, SBDS, STAG1, XRCC6, MPDU1, TPM3, PIK3R5, PLCXD3, XPO7, EXOSC2, CDC37, CCDC83, DCC, XPOT, EPHA5, DSC3, MOAP1, GYPC, FNDC7, HOOK2, CCNY, BOP1, SPTLC1, PPP2CB, PPP1R1A,
PPP2R1A, NCAM2, TGFB3, CDK5, GRM2, PSMD3, TRPC5, LUC7L3, PSMD11, TENM4, DTX1, PAF1, POU2AF3, EIF3G, GNPDA1, GORASP1, VASH1, AREL1, ZBTB7A, PCDHA12, CENPB, DPF2, SLC31A2, NR4A2, SETD5,
BIK, H2AC25, NAA16, CASP4, TOPORS, FLRT3, CNBD2, CD7, MTMR9, RNF10, CLDN18, DTYMK, PPP2CA, KIF23, SNX12, MDFIC, TAFA2, TCF4, GMIP, NCOA2, BMP4, RUSC2, PIGW, CD44, CPT1C,
ABCB7, ADGRA3, PRKAG2, PTH2R, EIF2AK4, SLC26A2, CEP170B, SCN2A, SLC16A12, TSPOAP1, NDEL1, DPEP3, FBRS, MCRIP2, FAM90A1, IL27, MTFP1, API5, SMARCA2, IL2RB, ABCA8, VEZF1, PLA2G15, UIMC1, FXYD7,
CTSF, PHYHIP, MIXL1, EMC4, RIMOC1, RNASE12, ERCC1, PXN, KPNB1, KDELR1, SEPHS2, MEGF8, OLA1, TMEM245, SLMAP, SPRY1, ERF, SAA1, HTR1A, LOXL2, NFKBID, ZDHHC5, MYH11, CLP1, ALDH1L2,
OLIG2, SNX18, P4HA2, PCTP, ZBTB17, PRDX2, FEM1A, CDRT4, MRTO4, LARP1, GTF2F1, PLXDC2, TMEM144, PLEKHF2, PDK1, WDR12, SH3PXD2B, FN1, LLGL2, FEZ1, TP53I11, LARS1, ADGRF2P, NXNL1, CHL1,
PBX2, C12orf57, DENND1A, MYBBP1A, IFT38, SLAMF1, BIRC6, POLR1E, ARSB, CYP8B1, SATB1, PSPH, SKIC3, REX1BD, BARX2, PLCH1, SP7, GNPNAT1, LTF, AMMECR1L, SLC22A8, VTA1, SNRNP27, CBX3, CSRNP2,
RNF144A, TMEM177, UBE2L6, UCHL1, PTPDC1, MAN2B1, MATK, POU5F1, IL16, GPC6, SMPDL3B, CLDN6, SEC22A, HHIPL2, AGTR1, TEX13A, DDX17, MYBPC3, ESS2, INPP5B, DTD2, FBLN1, SIX1, SLC26A4, MRPL27,
PHF14, RGS18, PATL1, SHMT1, LAMC1, MDGA1, ADGRB3, ESCO2, CD300LF, WDR18, CLEC11A, OTOL1, PTGIR, COX7B, E2F4, PRKCZ, CNTNAP3, ANKRD10, TRPT1, PTRH2, C15orf61, MSR1, XXYLT1, WARS1, OCLN,
CLCN2, MRPS31, KIF15, EIF2B1, ME3, ZNF236, POLE, MYOCD, ATP6V1C1, WDSUB1, EMC2, ADCY3, DCT, CPNE6, FZR1, PRPF38A, HSD17B6, SYBU, SLC38A7, MESP2, TRAM1, MYH14, SPHKAP, CLDN17, DR1,
XRCC1, CEMIP, RCSD1, RAD51, SP110, EIF2AK3, PRKRIP1, HCAR1, OLFML3, AMER3, DOK2, GDF9, TMEM174, MRPL55, CBLN3, QPCT, MRPL57, FAM227B, CALML5, CRNKL1, REEP2, TIPE3, PCDHGA12, WDR74, GEMIN8,
MUS81, VMAC, BLTP2, NEUROD6, TAF9, NOP2, MAD2L1BP, PPP1R15B, RASAL1, BNIP5, RNF122, LGALS4, PDIA3, IL17B, PRR23A, MED24, KNG1, PLBD1, PCBD2, SERPINB9, DRC5, MPP2, FOSL1, WFDC1, DLST,
AKAP11, GCC2, PKDREJ, MADD, TXNL4B, DES, CD38, UTP4, MMP3, FCHO2, C11orf58, PCDHB5, GLB1L2, PCGF1, MYCT1, TMEM98, DCN, CCNG1, ADCK2, ARHGEF19, WIPF1, PHF10, CNOT3, ZBTB38, BNIP3,
TBPL2, POMK, PPP1R14D, CENATAC, SLC27A1, THAP2, CYBA, PITX3, ALAS1, ETS1, GRXCR2, BORCS7, NT5M, NICN1, LRRC39, FGF7, CCDC22, TMEM44, TAS2R14, KCNJ9, SPRR1A, EFTUD2, ARGLU1, SOX6, SFXN3,
GPBAR1, MPG, CDH2, GALNT11, PXMP2, CTDSP2, ASGR1, SCO1, TMEM9B, ZMAT2, NDUFS3, MEX3D, CCDC59, DIP2A, FAM219B, GRB7, TPPP, F3, LNX2, SDS, NLGN2, LHFPL1, ZG16, MBTPS2, SAR1A,
MACO1, PFKM, ABCA6, HPS4, FCGRT, ARID4B, SPINT1, LHPP, CCK, YJU2, E2F2, TOR1AIP1, ADCY8, PRLHR, CFAP119, EPB41L4B, CIMAP1D, ZBTB43, IL1RAPL2, SYNRG, NOAZFP, SPATC1, KLF5, IL24, HOXD1,
MAPRE1, ATG10, TEK, SLC13A4, ZBTB16, FGD2, SEPTIN6, SPNS2, GON4L, SRP14, SLC25A16, TRAPPC6B, FNDC3A, COL6A2, RASSF2, PGM2L1, CYP4F12, NOTUM, ANKZF1, PSAP, NAA50, CCL2, SNAI2, GSTK1, WDR13,
SLC71A2, NACC1, THBD, SLC2A3, CMKLR2, DBP, PASK, DNASE2B, FABP5, KYNU, CBFA2T2, MKLN1, ISLR, ASF1B, EPS8L2, CHRNB2, EXPH5, HINFP, RBM20, UBXN2B, FSD2, METAP2, CYTL1, FOXD1, ANXA7,
PELP1, EIF5A, COA5, MED29, FETUB, GLP2R, PAX9, SIGLEC9, ENTR1, CMBL, SH3BP1, NTSR1, CNOT4, STMN2, ZFP64, SLC8A1, CCDC106, ARL8A, PRRC2B, CSTF3, RTEL1, POLA2, MTCL3, C1orf116, DNASE1L3,
ACKR5, NFATC4, AKR1D1, PFKFB1, ABHD16A, SYT13, ARFGAP3, ISY1-RAB43, APEX1, CA1, ZBTB18, PAG1, NSF, CHEK1, DCTN2, LAMA3, SAMSN1, TBC1D25, NFIX, DENND1C, SLC52A2, PSMD13, HES7, OR51F2, GLDN,
ADGRG2, KCTD2, SF3A1, C1QTNF9B, LAP3, ARID5A, MARS1, HSD3B1, NOL11, RAB7A, SLC2A10, PTPRN2, GAB3, IL25, PRKAG3, PRELID1, CHRD, CASP7, ALS2, RNASE11, USP10, ORMDL3, KRT23, IL1R2, XRCC2,
NAGA, SLC25A44, PPP1R13B, PTGIS, FUCA2, IL2RG, RDH10, CDH10, KCNN4, MRPS21, PRPF6, BCL6, GPR61, DKC1, EDF1, WDR62, FUCA1, ID3, GOT2, ERLEC1, POLR2C, MTA3, FAM135A, TEKT3, RASAL3,
RGS3, BTNL2, SKAP2, CARD11, BKGD, PDLIM7, RGS7BP, SLC1A2, SNRPB2, PRKD2, CHCHD6, CIMIP6, ATAD1, SPATA19, SSTR1, TLX1, UGT1A3, RAPSN, CACNA1E, RXFP2, OMG, ZWILCH, FKBP6, SPMAP2L, ODAPH,
STAT6, ANKRD46, PTN, GFY, MPP7, PHF23, SERPING1, CCNI, MAX, SGIP1, NSMCE4A, PPM1L, PLCB2, HECTD2, ANGPT2, PCF11, RABEPK, GABRA5, C1orf56, PIGA, CEP15, RRP12, RS1, P2RX3, FGFR1OP2,
ADA, KANSL1, CCND1, PLA2G2D, LPAR2, NTMT1, GCM2, ZER1, ATP1A2, YPEL1, CNOT8, FBXL6, RNF144B, EPS8L3, ZMYND11, HOXB9, CRTAP, CLDN9, PARP14, APOM, RBP1, UBIAD1, HOXC5, CAMK2D, AP3D1,
ENAM, PODNL1, DAB1, SLC4A10, FIZ1, CAVIN2, AP1M2, EPHB2, RPAP2, WSCD2, TAS2R31, TMEM68, CUX2, EML6, LINS1, REXO2, NOL10, SLC3A2, P2RX2, PYGM, PGGT1B, FOXP3, SLC25A32, NABP2, CDO1,
DUOXA2, TMEM154, SPMAP1, UBL7, USH1C, CCL4, FAM107B, SLC46A3, ATP2B3, NDUFAF3, MKRN1, CBLN1, DDX42, TMED9, APEX2, CDC16, LRTM1, MEF2B, PXDN, AK1, UNC93A, EPM2A, ADAMTS12, KIAA0753, B9D2,
TWSG1, LAG3, ITPRIPL2, MRGPRX3, CST6, SAMD7, PIAS2, DCAF7, ROGDI, SPTBN4, TENT2, FAM135B, CYB5B, STN1, ATP5F1A, RPP25L, SPPL3, BTG2, CA4, GSK3B, SYNGR3, DMWD, SLC6A7, H2BC10, ANG,
FAM241B, ADRM1, C12orf42, AGGF1, USP15, PCK2, DCAF12L2, SLC47A1, PRKD3, WFDC9, CA7, ZNF613, RANBP10, BARHL2, CIZ1, NDUFB10, APPL2, DAB2IP, SLC6A13, TWF2, RPH3AL, IGFBP6, XKR8, HRAS, PAOX,
SIX3, GRIN2C, CAMSAP2, MRGPRF, APOA2, MRAS, SLC17A4, TRPS1, PDE5A, LOC390937, SCNN1B, ALPI, ARHGEF9, SLC35D4, TERT, GUCA1B, C2orf42, CPA6, BCL9L, PIEZO1, IRAK4, NME4, VPS26A, GFI1, TMC6,
LURAP1, SIK2, IRX6, RTN4R, LPAR4, RELN, TERF1, AZGP1, DMRT2, SLC25A45, ARNT2, DOK5, SEL1L, DIO3, MS4A13, LRRC25, MACROD2, PHF21B, BACH2, PPP1R1B, SPC24, SLCO4A1, UBALD2, MICU2, CHMP1A,
BDKRB1, ARL6IP5, CBR3, PIK3R6, ACOT1, TOR3A, GPCPD1, AGA, FERD3L, PTGER4, RCC1L, CRTC2, NUCKS1, TMEM234, SLC44A3, TMBIM4, ZNF717, BRD9, FBXL20, PTDSS2, SPTA1, TMA7, PCGF2, TMC1, YIPF5,
CYP1A2, ATP5PD, NWD2, TDRD6, KLF11, MTUS1

Low expression (678):
FCAMR, PAIP2, NANOS1, CLDN23, CLCF1, SRR, GTF3C6, NAV1, MAPT, PROM1, PM20D2, OSBPL5, ZNF3, B4GALNT2, PHLPP2, PARN, FAM151B, CHMP1B, HUWE1, SLC29A2, SLC35F2, LENG9, METTL27, KANK1, KANK3,
WDR38, ASH1L, LYPD5, SRSF1, TAFA4, USP39, DYNLT2B, PFN3, ZSCAN10, PPY, TCP11X2, ZNF276, ATRAID, PHF2, TPMT, NUP153, PLIN3, BEGAIN, RPL24, CAPZB, RNF152, PCYOX1L, ARHGEF1, CLPTM1, ERICH1,
DRD5, ATP5PB, RLIM, PLOD1, SERTAD4, KCNH5, RPL13A, RHOB, ZMYM3, OR6F1, JAK3, NFATC3, SRP72, ZSCAN12, NENF, SNX29, RGCC, FAU, FAR1, SIK3, PFDN5, SYF2, MRPL1, EVX1, GEN1,
CACNA1C, CCR6, SAT1, PIGL, PNMA8B, BCOR, ARRDC5, PARP12, SAR1B, STX7, ASB1, KLF1, NOVA1, RCAN2, ZNF385A, GLYR1, FAM193A, UBR3, TEX46, CEP164, CTIF, THADA, SENP5, IL1B, TSSK4,
FST, RORC, CCDC110, FRYL, CLASP2, CACUL1, PAPSS1, TBX2, DYNC1H1, DTD1, PDCD6IP, SIGLEC8, ATR, RUFY2, RAB11A, ANAPC5, SPEM1, UTS2, PPFIBP1, MMEL1, LIPT1, CAT, LY86, ARHGAP21, ITPK1,
TSR2, SPATA33, SFXN1, NDUFA2, ITGA9, SKP1, RECQL5, SNRPA1, KLHL29, SNRNP48, DRAXIN, NOXRED1, SLC44A2, ACTR10, CLCN1, IDH1, ZNRF4, GIP, SLC30A9, PRC1, MRPL19, RACK1, LRATD2, TGDS, COX19,
AKAP7, CALCRL, TRPM7, DNMT3A, CUL4A, HDAC6, IST1, NDC80, SEPTIN4, BCL2, RSPH4A, GABRR1, ZNF23, MAPRE3, SLC38A5, ALMS1, TM2D2, TMEM231, RAD50, TPCN2, GEM, ISCU, SOX10, RPL8, NRG3,
SCG2, PARVB, SHANK2, BMF, MAP6D1, ENPP4, DDX19B, UBTF, NPHS1, SARS1, VCPKMT, CAP1, BCL2L1, RSPO1, KLC1, ATXN2, RPL6, RPL4, MAGEE1, RNMT, PSMB11, SUB1, NXF1, AGO2, SMAD6,
RPL7A, CYTH1, RPS14, WDR35, ZSCAN26, TRMU, MAP7, MUSK, FAM114A2, MTAP, ARL6IP1, CRYZL1, S100A10, TPD52L2, TMX4, PPP1R27, P2RY14, SRPK1, SIPA1L2, GPR183, HMX1, AMOTL1, ANKFN1, MOSMO, VAC14,
KIDINS220, SLC43A3, CXorf66, SMG7, CPSF1, SFPQ, PLCD4, EFHC2, GTF2IRD1, CHEK2, ITGAV, MKNK1, SV2A, ZDHHC22, BICRA, ETHE1, GIMAP8, DCUN1D4, ARL10, LPCAT1, CDCA8, BAIAP2L2, TXNDC8, ZSWIM9, MAGOHB,
PDS5B, PBX1, LOC100505767, RTRAF, TMEM67, CLOCK, FAM20C, LRP1B, UGT3A1, MYRFL, NALF1, TRNT1, TRPM1, SUFU, SLC22A13, MOCS2, PNN, CNTRL, SLC5A8, HIRIP3, GPRASP3, SARNP, TMEM250, RSAD1, PTBP2,
POLD1, CACNG4, TATDN3, PBDC1, IMP3, PDE7A, FHIP2A, RPSA, C11orf65, LRP3, KAT7, TOP2A, RUFY1, SPESP1, PPM1N, TOMM20, ACYP2, SOS2, ZNF605, INKA1, RIIAD1, PRSS21, DIS3, ATP11C, DUSP22,
SRPK3, ACVR2B, GGA2, SLC25A25, PGK1, SECISBP2L, PLIN4, MAD1L1, GLYAT, CLCN3, CFAP77, EMC8, POLG2, CD82, STAG2, CHPF, LMF1, HFM1, SCRIB, VPS26C, GABRQ, UBA3, PIKFYVE, ACTR1A, MKRN2OS,
NFATC2, TLCD2, PSMA6, PEMT, LTO1, SLIRP, BEST1, EIF4A1, EPPIN, SLC10A5, ZYG11A, PSMB7, SNTB1, CAMTA1, LIN28B, GML, C6orf163, EIF2AK2, PLEKHM3, ACLY, OTOS, BCAS2, DNM2, SLC1A7, GPRIN2,
C1QL4, SETD1A, AMIGO1, PLA2G1B, TPRG1L, RAB22A, PMEL, LRRC24, UBE3D, PER3, CRELD2, UGT8, PRRC2C, PCGF6, PAPLN, TMEM87B, FIGN, BCAS1, DDRGK1, CENPP, UPK3BL1, C2CD4C, FKBP15, DUSP7, NRIP2,
ZFP1, KLHDC10, RND2, PPID, VWF, LIN7C, FGGY, STRAP, WDR26, PRKCSH, KAT2B, F11, SPRYD7, SNX14, ADAMTS10, DDC, ZNF558, TM7SF3, GALNT12, DHRS1, SIGIRR, ERMP1, RAP2C, CCNL1, DRD2,
NOG, PRCC, NEUROG1, TBK1, OR4K1, BTNL9, EIF4G1, TLL2, PRIM1, NEURL3, GUCD1, CACNA2D4, TXNRD1, CDHR3, BANK1, RUSC1, KCND1, NRG2, PHACTR3, DDR1, ZPBP, MYH10, FOXD4, DNAJC18, SLC27A4,
FUBP3, MMP1, SF3B2, SMAP1, LPIN1, DNAJC9, NLRC5, NFASC, CD14, FRS3, ADAMTS1, WIPI2, C14orf119, TINF2, SLC30A10, BMX, PHLPP1, LRRC27, TSPYL4, LOC100132146, MST1, LAPTM5, SS18, HSPH1, RASSF8,
TAF15, COPS7A, ADAMTS16, TJP1, ETNK1, MMP7, CNTN4, DMXL2, PHB2, PIK3CG, NCAM1, NFKB2, AOPEP, CHMP4C, KLHL32, ZNF827, SLC35A3, PUF60, SRD5A1, DCAF8, CPSF2, SYTL5, MARK1, RPL14, MAP4K5,
KIZ, CYTH2, RUNDC1, PDHB, CWH43, EFS, ARL3, POSTN, PRMT3, SLC4A9, PHIP, LRR1, ATG16L2, NPAS4, SPAG7, LRCOL1, IL40, KRT76, RNF133, LYAR, FRMD8, FAIM2, FUT9, IGSF5, CHRNA3,
ENPP6, UBAP2, GNB3, CCL11, MTMR3, UTP11, PSMB1, ATP8B2, ZBTB1, FER1L5, EN1, NSDHL, DPP9, DYNC2H1, PLEKHH2, SAT2, GOLGB1, COASY, ZNF622, MAPK1IP1L, CD300C, RIC8B, OPALIN, GNL2, TSLIG1,
PLEKHG4, KCNJ14, ZSWIM5, PKNOX1, MSANTD4, TMOD1, FCHSD1, UPF3A, ITGB1, KPNA7, SLC22A17, SORL1, RAB32, ZNF692, MBNL2, MRFAP1, CCDC66, UBE2Z, TEDDM1, CELSR3, NDUFAF8, FAM149A, RRM2B, EFCC1, PEX6,
ANO10, ZNF726, FCN1, CHIC2, CIC, RAB31, MRPL48, GPX4, BPNT2, BUB1B, OR2B11, ACSL5, GPR75, IBSP, OR13G1, ATG5, MEN1, TMF1, NUP210L, MSANTD3, FARSB, RNF103, PSMG1, RBM14, PLAAT1,
HAPLN2, KRT15, CEP295, CYCS, PLIN5, KAZN, ZBTB12, AZIN2, RPS10, TSPAN11, ANAPC2, SSRP1, NEK9, SPATS1, NDUFA1, DNAH1, RAB3GAP1, RALGAPA2, FBXO24, LDAH, GLB1L, ZNF839, TJP3, ATP6AP2, PADI2,
HSBP1, CLUH, RIT2, C9orf72, SLC39A13, PLEKHS1, POPDC3, CCDC185, CAPN10, DNASE1L2, USP6NL, MBNL1, SAMHD1, KCTD10, TOP1MT, ZFHX3, CHORDC1, VPS4B, UBFD1, CHMP2A, BMERB1, CDA, MTOR, LRRC3C, MTERF3,
TUBGCP3, GNAI3, NR2C2AP, FAM234B, SUPT3H, ADGB, CLK1, EIF2S2, BRD1, ACHE, HNRNPR, PPP4R1, EIF4A2, ZNF764, ZNF462, HDAC10, C4orf36, CFAP54, RMI1, EMP2, SLC25A34, PYROXD2, SHLD2, VWA8, MID2,
RDH16, ATPAF2, ACRV1, POLM, ARRB2, FARSA, MYLK3, PCDH11X, RTL8C, VPS37A, MAPKAPK5, XKR6, TLE5, DIAPH3, TENT5D, RUSF1, EXOSC5, SNRPD1, NOL12, SNUPN, TRIP4, RNF113A, NEU3, RAB3GAP2, IDH3B,
LOC101928991, FMO2, H3C15

Gene list: Entorhinal area, medial part, dorsal zone, layer 1
